GOCC_COLLAGEN_TYPE_IV_TRIMER
Mus musculus, MSigDB 2026.2.Mm, GO cellular component

collagen type IV trimer

Exact source: GO:0005587

Members (6):
- Col4a4 (collagen, type IV, alpha 4)
- Col4a3 (collagen, type IV, alpha 3)
- Col4a5 (collagen, type IV, alpha 5)
- Col4a6 (collagen, type IV, alpha 6)
- Col4a1 (collagen, type IV, alpha 1)
- Col4a2 (collagen, type IV, alpha 2)
